# negative regulation of triglyceride catabolic process

Organism: Macaca mulatta
Source: Gene Ontology annotations
Aspect: biological process
Evidence codes: IBA biological aspect of ancestor; IEA electronic annotation

Any process that decreases the frequency, rate, or extent of the chemical reactions and pathways resulting in the breakdown of triglyceride.

Genes annotated directly (1):
- A0A5F8AAQ7: involved in, IBA

Genes annotated directly: involved in, IEA (5):
- PLIN5 (perilipin 5)
- PLIN1 (perilipin 1)
- PAK4 (p21 (RAC1) activated kinase 4)
- SORL1 (sortilin related receptor 1)
- APOC1 (apolipoprotein C1)

Identifier: GO:0010897
Synonyms: negative regulation of triacylglycerol catabolic process
Parent terms: is a regulation of triglyceride catabolic process; is a negative regulation of lipid catabolic process; is a negative regulation of triglyceride metabolic process
Regulates: negatively regulates triglyceride catabolic process
